# TNNI1+ skeletal muscle cell, urethra female

Organism: Homo sapiens
Source: Human Reference Atlas ASCT+B tables
Organ: urethra female
References: DOI: 10.1002/path.5751

Gene markers (3):
TNNI1, ACTA2, MYH6

Located in: female external urethral sphincter
